Organism: Homo sapiens
Source: DSigDB
Evidence: kinase inhibitor profiling, Kinome Scan panel

Targets (5):
- PIK3C2B (phosphatidylinositol-4-phosphate 3-kinase catalytic subunit type 2 beta): Kd 670.0 nM
- PI4KB (phosphatidylinositol 4-kinase beta): Kd 940.0 nM
- EGFR (epidermal growth factor receptor): Kd 3.5 nM; Kd 2.1 nM; Kd 3.9 nM; Kd 2.4 nM
- ERBB2 (erb-b2 receptor tyrosine kinase 2): Kd 7.0 nM
- ERBB4 (erb-b2 receptor tyrosine kinase 4): Kd 54.0 nM

Compound: Lapatinib
